manganese ion transport
Sus scrofa, Gene Ontology annotations

The directed movement of manganese (Mn) ions into, out of or within a cell, or between cells, by means of some agent such as a transporter or pore.

Identifier: GO:0006828
Parent terms: is a transition metal ion transport
Child terms with annotated genes: manganese ion transmembrane transport (6)
Aspect: biological process
Evidence codes: IBA biological aspect of ancestor; IEA electronic annotation; ISS sequence or structural similarity

Genes annotated directly (5):
- ATP2C1 (ATPase secretory pathway Ca2+ transporting 1): involved in, IBA
- ATP2C2 (ATPase secretory pathway Ca2+ transporting 2): involved in, IBA
- SLC11A1 (solute carrier family 11 member 1): involved in, IBA; IEA; ISS
- SLC41A2 (solute carrier family 41 member 2): involved in, IEA
- TMEM165 (transmembrane protein 165): involved in, IEA

Further genes annotated to more specific terms (2):
SLC39A8 TRPM2
